Organism: Homo sapiens
Source: GenCC gene-disease validity submissions

Genes (1):
- LRRC56 (leucine rich repeat containing 56): limited (autosomal recessive, Ambry Genetics); moderate (autosomal recessive, Ambry Genetics); moderate (autosomal recessive, ClinGen) PMID:23715323 PMID:25558044; strong (autosomal recessive, Labcorp Genetics (formerly Invitae)) PMID:147810 PMID:30388400; 2 more

Disease: ciliary dyskinesia, primary, 39
Identifier: MONDO:0032637
